Organism: Bos taurus
Source: Gene Ontology annotations
Aspect: biological process
Evidence codes: ISS sequence or structural similarity

Genes annotated directly (1):
- OPRK1 (opioid receptor kappa 1): involved in, ISS

GO term: adenylate cyclase-inhibiting opioid receptor signaling pathway
An adenylate cyclase-inhibiting G protein-coupled receptor signaling pathway initiated by an opioid binding to its receptor, and ending with the regulation of a downstream cellular process.
Identifier: GO:0031635
Synonyms: opioid receptor, adenylate cyclase inhibiting pathway
Parent terms: is a adenylate cyclase-inhibiting G protein-coupled receptor signaling pathway; is a G protein-coupled opioid receptor signaling pathway
